Disease: sweat gland disease
Species: Homo sapiens
Database: Alliance of Genome Resources disease annotations
Description: A skin disease located in the sweat glands.
Identifier: DOID:1383
Synonyms: sweat gland diseases
Parent terms: is a skin disease
Child terms with annotated genes: hypohidrosis (12); hidradenitis (7); Hyperhidrosis (5)
Evidence codes: IEP expression pattern

Associated genes (1):
- CAT (catalase): marker, IEP PMID:16718367

Further genes annotated to more specific terms (24):
CA12, CD163, CLCF1, CLDN10, CRLF1, CST6, EDA, EDAR, EDARADD, IKBKG, IL32, ITPR2, KDF1, KLHL7, KRT14, LCN2, LEF1, NCSTN, NFKBIA, NTRK1, PSEN1, PSENEN, TNF, TRAF6
